Organism: Homo sapiens
Source: GeneSigDB
Tissue: Lung not cancer
Study organism: Human
Platform: Affy HuGene 1_0 st v1
Source paper: PMID 20194811, Figure1c1

Genes (45):
ADGRA3, ADHFE1, AFDN-DT, AHI1, BMPR1A, BMS1P4, CDC42BPA, CDRT4, CHD6, CTAGE4, CUBN, CYP4F30P, DPY19L2P1, DRC8, DSTN, FAM27E5, FRY, ING5, KIAA1328, KLHL23, MAGEA5P, MPDZ, MTURN, OFD1, OR2A7,
OR2C1, OR51I2, OR7E13P, PATJ, PRKAB2, SEC61A2, SLC26A5, SNX29P2, SOX5, STXBP4, SYNE1, THRB, TTLL7, WDR27, ZDBF2, ZNF250, ZNF507, ZNF512, ZNF608, ZNF875

Signature: Lung_not_cancer_Lockstone10_51genes
Figure 1c: All 51 down-regulated genes in progressive fibrotic (P-F) disease compared with N-SL by fold change
